Organism: Mus musculus
Source: DIANA-TarBase v9 (part 2 of 2)

Targets supported by HITS-CLIP, continued:
Trim33, Trim56, Trim8, Trio, Trip11, Trmt10c, Trmt1l, Trmu, Trp53bp2, Trp53inp1, Trps1, Trub1, Tsc22d2, Tshz1, Tspan32, Tsr1, Tstd2, Ttc38, Ttc39a, Ttc39b, Tti1, Ttn, Ttpa, Tubgcp5, Tut1,
Tut4, Tut7, Txndc11, Txndc16, Tyk2, Tysnd1, Uba5, Uba6, Ubac2, Ubap1, Ubash3a, Ube2w, Ubn1, Ubn2, Ubr1, Ubr7, Ubxn7, Uchl5, Ugt2b1, Ugt2b35, Uimc1, Ulk1, Umps, Unc13d, Unc45a,
Unc50, Unkl, Upp1, Uqcc1, Uri1, Usf3, Usp10, Usp12, Usp24, Usp25, Usp36, Usp37, Usp38, Usp42, Usp45, Usp49, Usp53, Usp6nl, Utp14a, Utp18, Utp20, Utp25, Uty, Uxs1, Vav1,
Vav2, Vcf1, Vcpip1, Vegfa, Vezf1, Virma, Vldlr, Vma21, Vps13b, Vps37a, Vps39, Vps54, Vps8, Vsig4, Vwa8, Wapl, Washc4, Wdfy1, Wdfy4, Wdhd1, Wdr20, Wdr3, Wdr36, Wdr44, Wdr45,
Wdr5b, Wdr7, Wdr81, Wdr91, Wee1, Wipf1, Wipf2, Wrn, Wwp1, Xiap, Xpo4, Xpo6, Xpo7, Xrn1, Xylt1, Xylt2, Yaf2, Yars2, Yod1, Ythdc1, Ythdc2, Yy1, Zbed6, Zbp1, Zbtb11,
Zbtb18, Zbtb20, Zbtb3, Zbtb34, Zbtb37, Zbtb38, Zbtb41, Zbtb43, Zbtb48, Zbtb5, Zbtb6, Zbtb7a, Zc3h6, Zcchc10, Zcchc14, Zcchc2, Zcchc8, Zcchc9, Zdhhc13, Zdhhc3, Zdhhc6, Zeb2, Zer1, Zfc3h1, Zfhx3,
Zfhx4, Zfp113, Zfp141, Zfp146, Zfp148, Zfp174, Zfp217, Zfp236, Zfp24, Zfp275, Zfp276, Zfp277, Zfp280b, Zfp280c, Zfp280d, Zfp281, Zfp292, Zfp322a, Zfp335, Zfp346, Zfp35, Zfp451, Zfp507, Zfp51, Zfp516,
Zfp518a, Zfp52, Zfp53, Zfp54, Zfp568, Zfp592, Zfp597, Zfp60, Zfp606, Zfp607a, Zfp607b, Zfp608, Zfp618, Zfp62, Zfp622, Zfp646, Zfp652, Zfp654, Zfp655, Zfp667, Zfp677, Zfp7, Zfp708, Zfp712, Zfp719,
Zfp729a, Zfp746, Zfp760, Zfp799, Zfp800, Zfp809, Zfp82, Zfp827, Zfp831, Zfp85, Zfp867, Zfp87, Zfp873, Zfp933, Zfp937, Zfp943, Zfp948, Zfp953, Zfp954, Zfp958, Zfp961, Zfp992, Zfp994, Zfx, Zfyve16,
Zfyve21, Zhx1, Zhx3, Zik1, Zkscan1, Zkscan3, Zmat1, Zmiz2, Znfx1, Znrf2, Znrf3, Zxdb, Zzef1

Targets supported by HITS-CLIP, qCLASH (7):
Abcg1 Hus1 Mcmbp Pim1 Pim3 Tmem131l Zfp367

Targets supported by HITS-CLIP, qCLASH, sRNA-Seq (3):
Btbd2, Eif3c, Psmd1

Targets supported by HITS-CLIP, sRNA-Seq (1562):
Rab2a, Itga5, Zfp445, Zyg11b, Rbm39, Sfpq, Bltp2, Cul4a, Cops6, Tspan3, Usp47, Pdlim7, Yipf5, Wwtr1, Pigt, Rfc1, Ctsd, Extl3, Anapc13, Fnta, Dync1i2, Rexo2, Eif6, Septin7, Ociad1,
Dnpep, Pld3, Cpsf3, Zdhhc5, Eif4h, Ube2b, Nfic, Eif4g3, Mmd, Nck1, Ctcf, Ech1, Ehd4, Ski, H2-K1, Slc30a9, Tsc2, Pold2, Retreg2, Frmd4a, Snx5, Plekhb2, Cavin2, Akap11, Clic1,
Samm50, Kpna3, Chchd3, Itm2b, Scamp5, Cul4b, Tmbim6, Zmym4, Jmjd1c, Taf1, Marchf5, Dab2ip, Pgm2l1, Ndufs8, Dynlt3, Ugp2, Gnl3, Ablim1, Cdh2, Amotl2, Lamp1, Dnttip2, Vps28, Smarca5, Map3k3,
Ccdc88a, Arl6ip1, Topors, Fzr1, Prkacb, Cmtm3, Stx7, Ccdc186, Smc1a, Nrn1, Zmym3, Nedd9, Mink1, Uhrf1, Man2b1, Usp32, Tcerg1, Prim1, Nfe2l1, Ddx1, B3galt1, Prmt5, Utrn, Napa, Pid1,
Tbcb, Tomm70a, Gars1, Ctsb, Ptprk, Pola1, Fbxo25, Prkar1a, Txnip, Septin11, Fam53c, Cops3, Nsd2, Itgb1, Herpud1, Rab6a, Sema4d, Ncln, Wdr33, Aplp2, Ahnak, Vps4a, Mtdh, Nup153, Chd9,
Tfg, Etnk1, Ak2, Akap9, Rapgef1, Eps8, Ctsa, Ndufv1, Hjurp, Pde4dip, Lmo4, Acox1, Ubxn4, Topbp1, Tmed7, Fkbp1a, Slc6a6, Dock4, Dst, Blcap, Vasp, Tmem164, Smc3, Eps15l1, Commd3,
Glg1, Bnip2, Tef, Cacna1a, Arhgap1, Casp3, Jkamp, Sdha, Tcp11l1, Uqcr10, Tpm1, Mtpn, Smc2, Scd1, Srebf2, Lrpprc, Max, Ankrd50, Mtmr2, Tgif1, Rab5b, Dpysl2, Ranbp2, Actb, Dnajc9,
Lgals8, Mob1a, Rnf38, Pafah1b1, Hmgcr, Glud1, Ift20, Lrrc58, Rnf41, Myo5a, Hspd1, Pitpnb, Kpna1, Anapc1, Pip4k2b, Hnrnpm, Kdm2a, Cnn3, Pum2, Gorasp2, Zfp266, Basp1, Hectd1, Iars1, Dag1,
Pml, Ppp3cb, Saraf, Rraga, Sh3glb1, Esd, Map2k4, Klhdc3, Uqcc2, Marchf6, Yme1l1, Rab11a, Macf1, Gnb1, Ctbp1, Pdha1, Galnt1, Dapk1, Ndufa9, Eftud2, Dpp3, Slc20a1, Zc3h7a, Bclaf1, Stoml2,
Mkln1, Gna11, Pcm1, Eci2, Ube2a, Sun1, Zmynd11, Mark3, Ivns1abp, Josd1, Mga, Nptn, Gtpbp1, Esyt2, G6pdx, Sbno1, Map3k7, Ythdf1, Hbs1l, P4ha1, Dcaf8, Serbp1, Sbno2, Ice1, Micos10,
Lrrfip1, Grcc10, N4bp2l2, Naa50, Dennd1a, Ttyh3, St3gal5, Litaf, Pi4ka, Naa15, Usp19, Ftsj3, Mapk14, Nup58, Gspt1, Cdkn1b, Papola, Brd8, Zswim8, Stt3b, Ergic2, Eif4a3, Dctn6, Coro1a, Anapc2,
Rps27l, Bms1, Tk1, Hprt1, Nup85, Trip12, Zfp871, Shisa5, Cept1, Ssr1, Ndst1, Csnk2a2, Nucks1, Epn1, Zdhhc17, Samd1, Wasf2, Nr3c1, Wsb1, Ddx3x, Itgav, Cdc50a, Zfp638, Elk3, Mlec,
Sec31a, Sar1a, Serinc1, Lap3, Fip1l1, Ghitm, Nup188, Skic2, Ppp1r12a, Atp6v1h, Hspg2, Adss2, Srrm2, Nbr1, Cdip1, Lypla1, Nap1l1, Sem1, Arhgef7, Sh3pxd2a, Piezo1, Vps16, Med6, Prrc2a, Usp34,
Marveld1, Ptbp3, Esyt1, Ankrd11, Wdr48, Ap3b1, Tram1, Map4k4, Nsun2, Aip, Tgfbi, Ubap2, Ptpn23, Txlna, Bst2, Prkar2a, Nsf, Taok1, Wbp2, Vps35, Vapa, Dnajb1, Nfkb1, Pcbp1, Kif5b,
Acadl, Crk, Luc7l3, Eid1, Zfp644, Dbf4, Efr3a, Mdh1, Gng2, Rarg, Ap1g1, Stk11, Brd2, Mki67, Ppp2r1a, Scfd1, Racgap1, Snrpe, Tpm3, Maz, Cct4, Slc38a4, Sgpl1, Armc8, Adcy6,
Nacc1, Trrap, Rnf114, Abce1, Ptgfrn, Cldnd1, Cnot2, Entr1, Rap1gds1, Limd2, Oxr1, Ank, Lasp1, Nucleolin, Lss, Lrp12, Gde1, Safb, Sh3bgrl, Snx4, Gns, Atxn7l3b, Clk1, Pmp22, Zfp106,
Vps13a, Prelid3b, Exoc3, Ranbp3, Ctsz, Crip2, Oxct1, Cfl2, Ybx1, Sgcb, Nfkb2, Apbb1ip, Npm1, Sucla2, Errfi1, Socs5, Ywhab, Tmem176b, Hsph1, Sin3a, Tcp1, Slbp, Midn, Dmtf1, Relch,
Flnb, Atxn2, Lifr, Trpc4ap, Rxra, Slc2a1, Atxn7l3, Golph3, Tbc1d20, Dctn2, Nelfe, Plk2, Osbpl9, Sfxn3, Ccs, Ssr4, Ets2, Dhcr24, Mapk1, Lyar, Slc25a36, Micos13, Hmgcs1, BC005537, Sec61a1,
Herc2, Gls, Asns, Mff, Psmb1, Pdap1, Vcl, Wipi1, Usp33, Sptan1, Mbd2, Actn4, Dazap2, Farsb, Ssbp3, Prps1, Calr, Sptbn1, Frg1, Atp6v1b2, Cops4, Tardbp, Cherp, Prelid1, Nfe2l2,
Bod1, Ago2, Csde1, Uba3, Ola1, Kmt5a, Alg10, Eif4g1, Bmp1, Csnk1d, Etf1, Sh3kbp1, Ewsr1, Atp6v1e1, Nsmf, Pttg1ip, Dock11, Pip5k1a, Dzip3, Fgd4, Plxnb2, Ube2r2, Mdm4, Cox6c, Stk25,
Pdcd10, Ube2i, Acsl4, Hspa9, Hdac3, Cdc16, Top2b, Tle5, Ap3d1, Psme4, Immt, Surf4, Fyn, Erbin, Tnik, Fam120a, Pgrmc2, Ppip5k2, Usp9x, Qars1, Rrbp1, Cox6b1, Plcg1, Cltc, Ndfip2,
Rap1b, Ppp1r2, Klf3, Marchf7, Lrp1, Ndufa8, Pkn2, Laptm4a, Sp3, Prune1, Fbxo21, Psmc3, Ube4b, Ubr5, Rufy3, Npepps, Aurkaip1, Parp9, Rabgap1l, Gbf1, Ssbp2, Ddx17, Prpsap2, Atp2c1, Snrnp200,
Csrp1, Raly, Tnpo2, Aifm1, Fyttd1, Polr2m, Dnm2, Ythdf3, Zmym2, Cope, Trap1, Pbrm1, Trak2, Tgfbr2, Grn, Alcam, Exosc8, Trim35, Evl, Cks1b, Usp4, Coro1b, Osbpl8, Dhx58, Ugdh,
Ppp4r2, Hspb8, Gnptab, Hp1bp3, Dek, Dnm1l, Ncbp1, Lmnb1, Mef2a, Rsrc2, Nucb1, Cyrib, Llgl1, Psd3, Ppib, Pcna, Zfp36l1, Nolc1, Rdx, Prpf6, Nup62, Chd4, Wdr1, Fhl2, Pgam5,
Dcun1d4, Clta, Cd81, Gtf3c1, Pdlim5, Adipor2, Rtraf, Brwd1, Srrt, Cul1, Setd7, Polr2a, Lnpep, Yif1a, Comt, Dkc1, Ddx5, Ncapd2, Ip6k2, Rfc4, Riok3, Hars1, Morf4l2, Cadps2, Msl1,
Hsp90b1, Lamtor1, Capzb, Kat7, Lman2, Hk1, Cdk4, Psip1, Naa35, Clcn3, Fbxw8, Map4, Aqr, Alkbh5, Mroh1, Scp2, Pnrc2, Snw1, Ddx21, Ip6k1, Fxr2, Dab2, Prpf19, C1d, Abi2,
Dicer1, Atp6v1f, Srp72, Flna, Angptl2, Larp4b, Dync1h1, Fus, Nf1, Dhx15, Cnot1, Nipbl, Mat2a, Ttc13, Snrk, Vps50, Anln, Sfswap, Reep5, Tax1bp1, Cyth3, Uso1, Idh3g, Prrc2c, Hspa4l,
Clasp1, Mbtps1, Wars1, Mbnl1, Kidins220, Kdm4a, Tab2, Rlim, Ppp6r1, Cmas, Nedd4, Ubac1, Fads2, Adap1, Mapk8, Atxn2l, Hmga2, Stam, Rae1, Baz1b, Gpi1, Brd1, Ptpa, Cul2, Mrpl3,
Slc38a2, Cct2, Lman1, Shmt1, Crim1, Senp6, Cdon, Uqcrc2, Atad2, Rasa1, Klhl9, Gmfb, Elp3, Ppp5c, Tpr, Eif3l, Igf2r, H1f2, Rtn3, Tspyl1, Ctla2a, Trpm7, Irgm2, Psma7, Fn1,
Usp1, Alas1, Desi1, Dusp6, Nudt3, Ect2, Scaf8, Tmpo, Spart, Rnf214, Emc2, Slc17a6, Dnaja2, Xpnpep1, Pip4p1, Myc, Phf23, Gapvd1, Lpgat1, Rere, Tm7sf2, Rpl27a, Birc6, Prkd3, Stx4a,
Cdca4, Mgat4b, Csnk1g2, Brix1, Sbf2, Rpl36al, Slc2a3, Pfkp, Gcsh, Ppm1a, Bmpr1a, Ppp1cb, Rabep1, Rufy2, Macroh2a1, Daam1, Parp1, Usp48, Tagln2, Hnrnpf, Slc25a51, Pcdh7, Xpo1, Setd5, Atp2b1,
Dhx40, Xpot, Dnajc5, Ndufv2, Atp13a3, Eif4a1, Sf1, Hmgb1, Suz12, Rars1, Cask, Kdm3b, Sord, Sec24c, Cndp2, Twsg1, Anxa6, Scamp1, Pabpc1, Mapre1, Npc2, Pxdn, Lix1l, Ubr3, Sptlc2,
Fam50a, Dctn4, Cyb5a, Osbp, Eef1a1, Ptprd, Clip1, Kif20a, Dram2, Scd2, Cxcl10, Cct8, Dpp8, Cadm1, Smc4, Gatad2a, Wdr26, Nisch, Dcaf6, Cd164, Amdhd2, Mcm6, Adam10, Rab5a, Zdhhc9,
Armcx1, Vezt, Qrich1, Eif4g2, Fh1, Stk39, Fads1, Abracl, Becn1, Dctn5, Scarb2, Inpp4a, Cd47, Ostc, Srpk1, Irgm1, Cul3, Pycr3, Wiz, Mob4, Shoc2, Aff4, Med15, Tsn, Myh9,
Bach1, Ssu72, Sulf2, Fchsd2, Fmr1, Ppp3r1, Ncoa7, Rnf157, Smarca4, Fam91a1, Ei24, Sh2d3c, Tmem65, Eef1b2, Nav1, Seh1l, G3bp2, Asah1, Nap1l4, Ubqln1, Wdr82, Kif23, Ankfy1, Ncaph, Ifrd1,
Sbk1, Rpl7, Gnai3, Atp1a1, Clcn5, Nsmce1, Rc3h2, Msn, Casc3, Vps41, Txndc12, Srebf1, Zfp207, Plin2, Tnip1, Zfr, Cep170, Ankrd17, Nfyc, Twf1, Gba1, Slc25a3, Ubr4, Akirin2, Acly,
Ssb, Slc35e1, Snrnp70, Chmp2b, Nasp, Lamc1, Wnk1, Ccna2, Eif3a, Col4a1, Nckap1, Eif4b, Eif4enif1, Cnot7, Nsd3, Sh3gl1, Nek9, Purg, Copa, Eif2s2, Lrig1, Dhx16, Smarcc1, Parp6, Clasp2,
Tinagl1, Hif1a, Elovl5, Egr1, Slc25a4, Ecpas, Ralgapa1, Sbf1, Cdc27, Efemp2, Spag9, Aacs, Tm9sf1, Gnb4, Strap, Klhdc10, Rin2, B230219D22Rik, Nop56, Vps29, Nagk, Vamp4, mt-Nd4, Spin1, Kif3a,
Numa1, Ccng1, Ccser2, Ctnnd1, Phyh, Msh6, Huwe1, Ddx6, Trafd1, Dcun1d3, Mt1, Ppig, Lrp6, Ube4a, Atp8a1, Btrc, Blmh, Cct7, Hnrnpa2b1, Prc1, Ipo7, Crbn, Prkag2, Prpf40a, Rnd3,
Cnot6, Supt4a, H2bc18, Igfbp4, Sqle, Txnrd1, Fasn, Nol4l, Akr1b8, Vmp1, Tsc22d3, Samhd1, Naca, Zftraf1, Cfap36, Snx9, Calm1, Ipo5, Bace1, Usp5, Gja1, Tnfrsf1a, Adam9, Arpc1a, Dnaaf9,
Ddx24, Tpp2, Tnks, Nsmce2, Maf1, Hyou1, Cic, C2cd5, Rab5if, Plrg1, Ocrl, Hacd3, Syncrip, Lclat1, Idh3b, Stard4, Atp1b1, Rbms1, Aff3, Ptpn11, Agfg1, Brd4, Bzw1, Bcl9l, Cand1,
Tnks2, Gigyf2, Tmx4, Micu1, Pip5k1c, Rtn4, Epb41l1, Cbx6, Cep120, Ppp1ca, Pik3cd, Trir, Azin1, Dmxl2, Tmtc2, Rnf2, Tcf20, Dnajc7, Fkbp2, Ogt, Reps1, Phf20, Baz2b, Gtf2a1, Cops8,
Myef2, Canx, Agps, Clptm1, Emc4, Sf3b3, Ccdc50, Eprs1, Ppm1b, Gnaq, Kpnb1, Pank3, Tubb4b, Fndc3b, Gbp2, Eif3b, Ltbp3, Ogdh, Pnpla8, Sppl3, Bcl2l1, Ezh2, Stag2, Nmt1, S100pbp,
Atp6ap1, Mfn2, Usp22, Matn2, Mtch1, Dhx9, B4galt1, Srsf2, Reep3, Ctr9, Ppp2ca, Tm9sf3, Sec23a, Myo1b, Nup54, Cuedc2, Ccar1, Fam3c, Dgkz, Psmd2, Neo1, Chmp3, Ttc3, Fubp1, Arih1,
Ilk, Cdk17, Ndufs4, Nufip2, Scyl2, Arfgef1, Metap2, Vim, Atg12, Eif5a, Abi1, Nsd1, Szrd1, AI837181, Kdm5b, Rbm25, Stt3a, Atp6v1c1, Ubap2l, Top2a, Golt1b, Emp3, Atxn10, Lnpk, Elmo1,
Serp1, Tfdp1, Insig1, Lpcat3, Ak3, Ufd1, Ptpra, Hnrnpul2, Kras, Lars2, Kalrn, Echs1, Rnh1, Zfp512b, Sanbr, Slc38a1, Apbb2, Nans, Get3, Tanc1, Mt2, Tmbim4, Mknk2, Ubash3b, Arhgap21,
Bmpr2, Sec22b, Ndufs7, Vps53, Tlk1, Hsp90ab1, Smap1, Tes, Ywhaz, Cyb5b, Ptp4a2, Pgrmc1, Sdc3, Pmpca, Cnbp, Vapb, U2surp, Appbp2, Prkca, Cald1, Ube2c, Arl8b, Sh3glb2, Xpr1, Clcn6,
Cmpk1, Mtch2, Ubqln2, Nsg2, Rnf220, Klf7, Dcun1d5, Trib2, Slc25a12, Rnps1, Rab11fip2, Cse1l, Golm2, R3hdm1, Pip4k2c, Cggbp1, Bin1, Smad4, Nfatc3, Psma2, Ldlr, Isg20l2, Fam114a1, Rnf20, Itgb5,
Usp14, Arf1, Rnf7, Uhmk1, Wipi2, Arf3, Pdk3, Arl6ip4, Uba2, Atl3, Ccdc47, Tbc1d15, Rps5, Rbm18, Kitl, Slirp, Rab35, Snx2, Filip1l, Ctnna1, Clic4, Ssr3, Edc4, Ndrg1, Fbxo11,
Itga6, Flii, Nfix, Cpeb4, Slc25a17, Xtbd1, Mycbp2, Rpn2, Oasl2, Gsk3b, Mtap, Ift46, Eml4, Usp15, Tmem59, Mybbp1a, Stau1, Ap2b1, Wtap, Camk2d, Supt6, Tln1, Strbp, Mmadhc, Fbxo38,
Sdcbp, Adgrl1, Cat, Rbm5, Dpy30, Klf6, Lamp2, Csnk1a1, Magee1, Nup88, Bag6, Psmd11, Hnrnpa0, Itsn1, Tbca, Rnf146, Arhgap35, Prpf8, Prcc, Cyp51, Pdia3, Nfx1, Rapgef6, Cyfip2, Pi4k2a,
Nmd3, Usp7, Grk2, Eef2, Paics, Myl12a, Eif5, Son, Eif3d, Psma4, Wac, Ube3c, Pum1, Mcm2, Sf3b1, Cds2, Skp1, Psap, Pja2, Rab5c, Mindy3, Man2a1, Enc1, Hnrnpk, Pigk,
Serinc3, Ncdn, Picalm, Smc6, Camsap2, Ube2k, Sdc1, Sp1, Adgrl2, Plaa, Gpt2, Cops2, Sfr1, Arpc5, Plekha1, Fam107b, Dnmt1, Mtus1, Dnajc13, Stk3, Mapk6, Vamp3, Yeats4, Cct5, Mtfr1,
Tpx2, Ids, Cpne3, Upf1, Cab39, Tlk2, mt-Nd5, Hnrnpd, Uhrf2, Zranb2, Ndfip1, Rab10, Ldha, Plec, Matr3, 9530068E07Rik, Ubl3, Nub1, Prrc2b, Pxn, Rad23b, Usp8, Atf2, Hadh, Psmd8,
Bltp1, Abcc5, Snx17, Notch2, Nampt, Atp5f1a, Ctnnb1, Ap3m1, Plp2, Polr2b, Dctn3, Mbd5, Raph1, Nlk, Ptpro, Ptgr3, Ap1b1, Snx1, Erp29, Lrrc59, Sqstm1, Tcf12, Rnf11, Cotl1, Copg1,
Nxf1, Pdpk1, Fem1b, Ndel1, Actr10, Rnf19b, Pwp1, Yap1, Dda1, Ugcg, Copb2, Nudt4, Eps15, Ktn1, Ckb, Atad1, Ppp6r3, Ndufa6, Casp2, Iqgap1, Galk1, Stat3, Psma1, Csnk2a1, Nusap1,
Ireb2, Tanc2, Tmem98, Tor1aip1, Lancl1, Psma3, Smchd1, Tmem33, Mib1, Atp2a2, Nmt2, Rnf213, Farp1, Pdia4, Gdi2, Atp6v0d1, Capn1, Ppp2r5c, Sod1, Cox14, Ctdsp2, Pdia6, Rbbp4, Lims1, Rexo4,
Suv39h1, Herc1, Smg7, Fnbp1, Ddit4, Ppp3ca, Jarid2, Anxa3, Kdm5c, Scamp3, Anapc5, Vps26b, 5031439G07Rik, Glyr1, Ccnd3, Pnrc1, Lrp8, Arcn1, Lsm2, Myof, Dhx30, Mta2, Spcs3, Dcun1d1, Rbbp7,
Ube2d3, Rhot1, Fth1, Gtf2e2, Lmbrd2, Abcd3, Ube3a, Mcm4, Hnrnpr, Dlgap4, Caprin1, Bsg, Kif1b, Plekha5, Hmgb2, Stk24, Mtrex, Vps13c, Selenok, Parvb, Cdc42, Rgmb, Nploc4, Afdn, Axl,
Eif4a2, Cdk2, Atp5f1b, Fbxw11, Capza2, Taf15, Spast, Copb1, Atrx, Hbp1, Sdf2, Srp68, Erg28, Cpsf6, Snx6, Rimoc1, Mapkapk2, Cs, Cdk16, Rb1cc1, Ubc, Ahcyl2, Sec63, Eif1a, Vdac1,
Api5, Aldoa, Yipf6, Vps4b, Ddb1, Pdcd6ip, Lipa, Ints3, Fam168b, Ndufb9, Zfp91, Slc44a1, Paip2, Pds5a, Cpsf1, Cpd, Tcf4, Kctd5, Cnih1, Apbb1, Ist1, Ndufa10, Phip, Avpi1, Wdfy3,
Tma7, Pcyox1, Phb2, Anp32a, Mapk8ip3, Sugt1, Aaas, Rrm1, Arpp19, Fam216a, Ube2h, Fam13b, Gnb2, Serpinb8, Tfrc, Dmwd, Far1, Mbnl2, Rev3l, Xrn2, Wdr47, Hnrnph1, Gtf2b, Txnl1, G3bp1,
Luc7l2, Stk38, Ppp6c, Tcf25, Asap1, Scaf11, Rac1, Ckap5, Igtp, Ssrp1, Adh5, Lsm14a

Targets supported by RNA-Seq (2):
H2bc12, H2bc13

Targets supported by qCLASH (6):
- Cripto (cripto, EGF-CFC family member)
- Dync1li2 (dynein, cytoplasmic 1 light intermediate chain 2)
- Gca (grancalcin)
- Hmox1 (heme oxygenase 1)
- Slmap (sarcolemma associated protein)
- Spem2 (SPEM family member 2)

microRNA: mmu-miR-33-5p
